Kinase: MYLK4 (myosin light chain kinase family member 4)
Species: Homo sapiens
Database: KEA3, ARCHS4.coexp library
Content: genes co-expressed with the kinase across public RNA-seq samples

Co-expressed genes (300):
TPM2, NT5C1A, ANKRD23, TACC2, MUSTN1, CACNG1, KCNJ12, RAPSN, STYXL2, ADPRHL1, CMYA5, PPP2R3A, SMTNL2, TBX15, ALPK3, YBX3, MYOM3, MYOM2, TTN, XIRP2, MYH7, PPP1R3B, SMTNL1, RPL3L, PACSIN3,
SYNM, FYCO1, PKIA, LY6G6E, FBXO32, SGCD, ZBTB47, LRFN1, SCN1B, ART3, SCN4A, PPP1R3C, ACTA1, SMCO1, ABRA, TMEM182, IDI2, MYL11, EPM2A, SSX13P, CAP2, SVIL2P, ASB15, AK1, P2RX6,
TXLNB, LRRC39, SGCG, SH3BGR, CACNA1S, COX7A1, ASB12, HSPB7, SPTB, HSPB6, DEPTOR, PHKG1, SLC25A4, SMPX, OBSCN, DAPK2, ZYG11B, LRRC14B, TNNT1, EXOC3L4, LRRC2, YIPF7, KLHL31, MYH1, MYBPC1,
NPTX1, SPEG, LDB3, CLIP1, ASB14, BTNL9, PFKFB1, PRKG1, HSPB8, SGCA, PTPN3, MVB12B, AGL, TRIM54, CHRNA2, UNC45B, CASTOR2, PLA2G7, KBTBD12, TMEM233, GAMT, MYF6, VGLL2, PTP4A3, MYPN,
CTNNA3, MYOT, SVIL, CACNA1B, TMEM130, MYBPC2, TMEM127, TNNC2, FITM1, DENND2C, NDUFS1, PRKAA2, ENO3, TCAP, ATP2A1, NNT, PPP1R27, PADI2, CYB5R1, PDE4DIP, MYADML2, SEMA6C, MYL3, LBX1, CASQ1,
RNF115, JPH1, FABP3, KLHL40, LMOD3, KLHL38, CA3, DUSP29, RAD23A, DCAF6, RHOBTB1, RBM24, FAM180B, STAC3, TMEM38A, SLC36A2, KIF1C, OPTN, JPH2, ANKRD2, LMOD2, TNNI2, MYH2, HJV, TRIM7,
CAPN3, TNNI1, BIN1, MYOZ3, SYNPO2L, PHKA1, BTBD1, HHATL, TRIM72, AGBL1, TNNC1, PINK1, MYOZ1, GRIP2, ASB2, PFKM, TRIM63, LRRC30, CLCN1, MYH7B, PPP1R3A, SLN, TAC4, PDLIM3, NEXN,
PYGM, HRC, ABLIM2, UCP3, MYLK2, DES, ZNF106, CAND2, PRKAG3, DDIT4L, ART1, PRKXP1, UBR3, DMD, CACNG6, LMCD1, CHST12, SRL, FNDC5, DYRK1B, DHRS7C, FHL3, ACTN3, ASB5, PGM1,
CCDC9, FBXO40, KLHL34, GPD1L, KLHL33, SMYD1, ATP2A2, MYL2, CHRNB1, NMRK2, NOS1, PGPEP1L, GYS1, ATP1B4, USP13, FHL1, MACROD1, PEBP4, PPP1R1A, ASB10, TRDN, LRRC74B, SSPN, PERM1, TMOD4,
KCNJ11, RPL7P3, CKMT2, APOBEC2, CHRND, LRRC38, SYNPO2, KIF13A, PPARGC1A, MSS51, LRCH4, TCEA3, SYPL2, KLHL30, SLC25A12, NXPE3, CFL2, RTN2, MYL1, CAVIN4, CALML6, ACTN2, DUSP3, MYO18B, DUSP13B,
COQ8A, ASB11, TUBA8, CLTCL1, S100A1, ADSS1, NEB, TMEM52, SRPK3, PROB1, MLIP, PLPP7, AMPD1, PLCD4, SHISA4, FSD2, CKM, ACHE, RASA4B, GOLGA2P11, DUSP26, PTCH2, KBTBD13, KLHL41, SSX2B,
MYO18A, CACNA2D1, FAM78B, MYOM1, SNTA1, COX6A2, TNNT3, HMCN2, CSRP3, FBP2, FXYD1, CAV3, PGAM2, XIRP1, LRRC20, CLIC5, MB, CORO6, SYNPO, NRAP, RASA4, MAPK12, ANKRD39, FILIP1, RYR1
